abnormal epididymis morphology
Mus musculus (genes given as human orthologs), Harmonizome dataset MPO Gene-Phenotype Associations

any structural anomaly of the elongated structure connected to the posterior surface of the testis that transports, stores, and matures spermatozoa between testis and vas deferens (Mammalian Phenotype Ontology, MP_0002631)

Link: http://www.informatics.jax.org/searches/Phat.cgi?id=MP:0002631
Set type: phenotype
Association: gene-phenotype associations from phenotyping studies of knockout mice
Measurement: association by various assays depending on phenotype

Genes (81):
- ADGRG2 (adhesion G protein-coupled receptor G2)
- ADIPOR2 (adiponectin receptor 2)
- AFF4 (ALF transcription elongation factor 4)
- AHR (aryl hydrocarbon receptor)
- AR (androgen receptor)
- ATAT1 (alpha tubulin acetyltransferase 1)
- BGLAP (bone gamma-carboxyglutamate protein)
- BMP8A (bone morphogenetic protein 8a)
- BRD4 (bromodomain containing 4)
- BSCL2 (BSCL2 lipid droplet biogenesis associated, seipin)
- CHST8 (carbohydrate sulfotransferase 8)
- CIP2A (cellular inhibitor of PP2A)
- CUL4A (cullin 4A)
- CXCR2 (C-X-C motif chemokine receptor 2)
- CYP11A1 (cytochrome P450 family 11 subfamily A member 1)
- CYP19A1 (cytochrome P450 family 19 subfamily A member 1)
- DAZAP1 (DAZ associated protein 1)
- EBF2 (EBF transcription factor 2)
- EMX2 (empty spiracles homeobox 2)
- ENO4 (enolase 4)
- EPHB6 (EPH receptor B6)
- ESR1 (estrogen receptor 1)
- FANCL (FA complementation group L)
- FGF10 (fibroblast growth factor 10)
- FGF9 (fibroblast growth factor 9)
- FHL5 (four and a half LIM domains 5)
- FOXI1 (forkhead box I1)
- FSHR (follicle stimulating hormone receptor)
- GHR (growth hormone receptor)
- GNRHR (gonadotropin releasing hormone receptor)
- HEXA (hexosaminidase subunit alpha)
- HEXB (hexosaminidase subunit beta)
- HMGA1 (high mobility group AT-hook 1)
- HSD17B4 (hydroxysteroid 17-beta dehydrogenase 4)
- HSF2 (heat shock transcription factor 2)
- IDO1 (indoleamine 2,3-dioxygenase 1)
- INHBA (inhibin subunit beta A)
- KCNJ6 (potassium inwardly rectifying channel subfamily J member 6)
- KISS1R (KISS1 receptor)
- KIT (KIT proto-oncogene, receptor tyrosine kinase)
- LAMC1 (laminin subunit gamma 1)
- LGR4 (leucine rich repeat containing G protein-coupled receptor 4)
- LHB (luteinizing hormone subunit beta)
- LHCGR (luteinizing hormone/choriogonadotropin receptor)
- LIPE (lipase E, hormone sensitive type)
- LOC101929327
- MANBA (mannosidase beta)
- MAP7 (microtubule associated protein 7)
- MARK2 (microtubule affinity regulating kinase 2)
- MEI4 (meiotic double-stranded break formation protein 4)
- MFGE8 (milk fat globule EGF and factor V/VIII domain containing)
- MNS1 (meiosis specific nuclear structural 1)
- NCKAP1L (NCK associated protein 1 like)
- NCOA2 (nuclear receptor coactivator 2)
- NHLH2 (nescient helix-loop-helix 2)
- NR0B2 (nuclear receptor subfamily 0 group B member 2)
- NR5A2 (nuclear receptor subfamily 5 group A member 2)
- PAIP2 (poly(A) binding protein interacting protein 2)
- PARL (presenilin associated rhomboid like)
- PAX2 (paired box 2)
- PAX8 (paired box 8)
- PDGFA (platelet derived growth factor subunit A)
- PLA2G3 (phospholipase A2 group III)
- PLTP (phospholipid transfer protein)
- PPM1D (protein phosphatase, Mg2+/Mn2+ dependent 1D)
- PSAP (prosaposin)
- RHCG (Rh family C glycoprotein)
- RLN1 (relaxin 1)
- ROS1 (ROS proto-oncogene 1, receptor tyrosine kinase)
- RXFP1 (relaxin family peptide receptor 1)
- SERPINA5 (serpin family A member 5)
- SH2B1 (SH2B adaptor protein 1)
- SLC22A5 (solute carrier family 22 member 5)
- SLC4A2 (solute carrier family 4 member 2)
- SOX8 (SRY-box transcription factor 8)
- SULT1E1 (sulfotransferase family 1E member 1)
- TK1 (thymidine kinase 1)
- TRPV6 (transient receptor potential cation channel subfamily V member 6)
- VRK1 (VRK serine/threonine kinase 1)
- WNT9B (Wnt family member 9B)
- XPA (XPA, DNA damage recognition and repair factor)
